Organism: Mus musculus
Source: Gene Ontology annotations
Aspect: biological process
Evidence codes: IBA biological aspect of ancestor; IDA direct assay; IEA electronic annotation; IGI genetic interaction; IMP mutant phenotype; ISO sequence orthology; ISS sequence or structural similarity

Genes annotated directly (68):
- Abcc1 (ATP-binding cassette, sub-family C member 1): acts upstream of or within, IDA PMID:17003472
- Acod1 (aconitate decarboxylase 1): involved in, IDA PMID:19014335
- Actg1 (actin, gamma, cytoplasmic 1): acts upstream of or within, IDA PMID:19144319
- Actr2 (actin related protein 2): acts upstream of or within, IGI with Actr3 PMID:19144319
- Actr3 (ARP3 actin-related protein 3): acts upstream of or within, IGI with Actr2 PMID:19144319
- Aif1 (allograft inflammatory factor 1): involved in, ISS; IEA
- Calm1 (calmodulin 1): acts upstream of or within, ISO | involved in, IEA; ISO
- Camk2a (calcium/calmodulin-dependent protein kinase II alpha): acts upstream of or within, ISO | involved in, IEA; ISO
- Capg (capping actin protein, gelsolin like): acts upstream of or within, IDA PMID:19144319
- Ccl2 (C-C motif chemokine ligand 2): involved in, IDA PMID:14662900; IEA
- Cdc42 (cell division cycle 42): acts upstream of or within, IDA PMID:19144319
- Cdc42ep2 (CDC42 effector protein 2): acts upstream of or within, IDA PMID:19144319
- Cdc42ep4 (CDC42 effector protein 4): acts upstream of or within, IDA PMID:19144319
- Dapk1 (death associated protein kinase 1): involved in, IMP PMID:23071094; IEA; ISO
- Dapk3 (death-associated protein kinase 3): involved in, IMP PMID:23071094; IEA; ISO
- Eprs1 (glutamyl-prolyl-tRNA synthetase 1): involved in, IDA PMID:23071094; IEA; ISO
- Epsti1 (epithelial stromal interaction 1): acts upstream of or within, IDA PMID:29217193
- Evl (Ena-vasodilator stimulated phosphoprotein): acts upstream of or within, IDA PMID:19144319
- Flnb (filamin, beta): acts upstream of or within, IDA PMID:19144319
- Gbp10 (guanylate-binding protein 10): acts upstream of or within, IDA PMID:18025219 | involved in, IEA
- Gbp2 (guanylate binding protein 2): acts upstream of or within, IDA PMID:18025219 | involved in, IBA; IEA
- Gbp2b (guanylate binding protein 2b): acts upstream of or within, IDA PMID:18025219 | involved in, IBA; IEA
- Gbp3 (guanylate binding protein 3): acts upstream of or within, IDA PMID:18025219 | involved in, IBA; IEA
- Gbp4 (guanylate binding protein 4): acts upstream of or within, IDA PMID:18025219 | involved in, IBA; IEA
- Gbp5 (guanylate binding protein 5): acts upstream of or within, IDA PMID:18025219 | involved in, IBA; IEA
- Gbp6 (guanylate binding protein 6): acts upstream of or within, IDA PMID:18025219 | involved in, IBA; IEA
- Gbp7 (guanylate binding protein 7): acts upstream of or within, IDA PMID:18025219 | involved in, IBA; IEA
- Gbp8 (guanylate-binding protein 8): acts upstream of or within, IDA PMID:18025219 | involved in, IEA
- Gbp9 (guanylate-binding protein 9): acts upstream of or within, IDA PMID:18025219 | involved in, IEA
- Gsn (gelsolin): acts upstream of or within, IDA PMID:19144319
- H2-Q7 (histocompatibility 2, Q region locus 7): acts upstream of or within, IDA PMID:9746747
- H2-Q9 (histocompatibility 2, Q region locus 9): acts upstream of or within, IDA PMID:9746747
- Igtp (interferon gamma induced GTPase): involved in, IDA PMID:11500431; IDA PMID:12438372; IDA PMID:18765738
- Il12b (interleukin 12b): acts upstream of or within, IDA PMID:18025219
- Irf8 (interferon regulatory factor 8): involved in, ISS; IEA; ISO
- Irgm1 (immunity-related GTPase family M member 1): acts upstream of or within, IDA PMID:19144319
- Kif16b (kinesin family member 16B): acts upstream of or within, IDA PMID:19144319
- Kif5b (kinesin family member 5B): acts upstream of or within, IDA PMID:19144319
- Mir511 (microRNA 511): acts upstream of or within, IDA PMID:22832163
- Mrc1 (mannose receptor, C type 1): acts upstream of or within, IDA PMID:22832163
- Myo18a (myosin XVIIIA): acts upstream of or within, IDA PMID:19144319
- Myo1c (myosin IC): acts upstream of or within, IDA PMID:19144319
- Nos2 (nitric oxide synthase 2, inducible): acts upstream of or within, IDA PMID:18025219
- Pde12 (phosphodiesterase 12): involved in, IEA; ISO
- Pim1 (Pim1, proto-oncogene, serine/threonine kinase): involved in, ISS; IEA; ISO
- Rab11fip5 (RAB11 family interacting protein 5 (class I)): acts upstream of or within, IDA PMID:19144319
- Rab12 (RAB12, member RAS oncogene family): acts upstream of or within, IDA PMID:19144319
- Rab20 (RAB20, member RAS oncogene family): acts upstream of or within, IDA PMID:19144319
- Rab43 (RAB43, member RAS oncogene family): acts upstream of or within, IDA PMID:19144319
- Rab7b (RAB7B, member RAS oncogene family): acts upstream of or within, IDA PMID:19144319
- Rpl13a (ribosomal protein L13A): involved in, IDA PMID:23071094; IEA; ISO
- Rps6kb1 (ribosomal protein S6 kinase B1): involved in, IMP PMID:28178239
- Stx11 (syntaxin 11): acts upstream of or within, IDA PMID:19144319
- Stx4a (syntaxin 4A (placental)): acts upstream of or within, IDA PMID:19144319
- Stx8 (syntaxin 8): acts upstream of or within, IDA PMID:19144319
- Stxbp1 (syntaxin binding protein 1): acts upstream of or within, IDA PMID:19144319 | involved in, IEA
- Stxbp2 (syntaxin binding protein 2): acts upstream of or within, IDA PMID:19144319 | involved in, IEA
- Stxbp3 (syntaxin binding protein 3): acts upstream of or within, IDA PMID:19144319 | involved in, IEA
- Stxbp4 (syntaxin binding protein 4): acts upstream of or within, IDA PMID:19144319
- Tlr4 (toll-like receptor 4): involved in, IEA; ISO
- Tnf (tumor necrosis factor): involved in, IMP (occurs in bone marrow macrophage) PMID:29849090; IEA
- Vamp3 (vesicle-associated membrane protein 3): acts upstream of or within, IDA PMID:19144319
- Vamp4 (vesicle-associated membrane protein 4): acts upstream of or within, IDA PMID:19144319
- Vamp8 (vesicle-associated membrane protein 8): acts upstream of or within, IDA PMID:19144319
- Vim (vimentin): acts upstream of or within, IDA PMID:19144319
- Vps26b (VPS26 retromer complex component B): acts upstream of or within, IDA PMID:19144319
- Was (Wiskott-Aldrich syndrome): acts upstream of or within, IDA PMID:19144319
- Zyx (zyxin): acts upstream of or within, IDA PMID:19144319

Genes annotated directly: involved in, IEA (10):
- Ccl5 (C-C motif chemokine ligand 5)
- Edn1 (endothelin 1)
- Calm3 (calmodulin 3)
- Calm2 (calmodulin 2)
- Star (steroidogenic acute regulatory protein)
- Ass1 (argininosuccinate synthetase 1)
- Cldn1 (claudin 1)
- Wnt5a (WNT family member 5A)
- Adamts13 (ADAM metallopeptidase with thrombospondin type 1 motif 13)
- Fasl (Fas ligand)

Genes annotated directly: involved in, ISO (15):
- Aqp4 (aquaporin 4)
- Casp1 (caspase 1)
- Cd200 (CD200 molecule)
- Cd47 (CD47 antigen (Rh-related antigen, integrin-associated signal transducer))
- Daxx (Fas death domain-associated protein)
- Gapdh (glyceraldehyde-3-phosphate dehydrogenase)
- Gapdhrt (glyceraldehyde-3-phosphate dehydrogenase, retrotransposed)
- Gapdhrt2 (glyceraldehyde-3-phosphate dehydrogenase, retrotransposed 2)
- Il12rb1 (interleukin 12 receptor, beta 1)
- Sirpa (signal-regulatory protein alpha)
- Slc26a6 (solute carrier family 26, member 6)
- Slk (STE20-like kinase)
- Stat1 (signal transducer and activator of transcription 1)
- Syncrip (synaptotagmin binding, cytoplasmic RNA interacting protein)
- Tlr2 (toll-like receptor 2)

Further genes annotated to more specific terms (10):
Ciita Ifng Ifngr1 Ifngr2 Irf1 Jak1 Jak2 Pik3c3 Trp53 Tyk2

GO term: cellular response to type II interferon
Any process that results in a change in state or activity of a cell (in terms of movement, secretion, enzyme production, gene expression, etc.) as a result of an interferon-gamma stimulus. Interferon gamma is the only member of the type II interferon found so far.
Identifier: GO:0071346
Synonyms: cellular response to immune interferon
Parent terms: is a response to type II interferon; is a cellular response to cytokine stimulus
Child terms with annotated genes: type II interferon-mediated signaling pathway (11)
